hyperlipoproteinemia type IV
Mus musculus, Alliance of Genome Resources disease annotations

A hypertriglyceridemia disorder, often with autosomal dominant inheritance. It is characterized by the persistent elevations of plasma TRIGLYCERIDES, endogenously synthesized and contained predominantly in VERY-LOW-DENSITY LIPOPROTEINS (pre-beta lipoproteins). In contrast, the plasma CHOLESTEROL and PHOSPHOLIPIDS usually remain within normal limits.

Identifier: DOID:1172
Synonyms: carbohydrate inducible hyperlipemia; endogenous hyperlipidaemia; familial hyperlipoproteinemia type 4; Familial Type IV Hyperlipoproteinemia; Fredrickson type IV hyperlipoproteinemia; Fredrickson type IV lipidaemia
Parent terms: is a Hypertriglyceridemia; is a Hyperlipoproteinemias
Evidence codes: IEA electronic annotation

Associated genes (1):
- Apoa5 (apolipoprotein A-V): implicated via orthology, IEA based on APOA5 (Hsa)
